# sclerosteosis

Organism: Homo sapiens
Source: Rat Genome Database disease ontology annotations
Evidence codes: EXP inferred from experiment; IAGP association of genotype and phenotype

A hyperostosis characterized by excessive bone formation most prominent in the skull, mandible, clavicle, ribs and diaphyses of long bones; bone formation occurs throughout life.

Genes annotated directly (2):
- LRP4 (LDL receptor related protein 4): EXP from CTD
- SOST (sclerostin): EXP from CTD; IAGP PMID:11179006

Identifier: DOID:0060251
Synonyms: Cortical hyperostosis with syndactyly; SOST
Parent terms: is a syndactyly; is a hyperostosis
Child terms with annotated genes: sclerosteosis 1 (1); sclerosteosis 2 (1)
